Structure: synencephalon
Species: Danio rerio
Database: Alliance of Genome Resources curated wild-type expression
Description: Multi-tissue structure that is located between the dorsal diencephalon and the mesencephalon and contains the caudal commissure. From Neuroanatomy of the Zebrafish Brain.
Identifier: ZFA:0000293
Parent terms: is a anatomical entity; is a multi-tissue structure; part of diencephalon
Child terms with annotated genes: caudal commissure (11); paracommissural nucleus (1); pretectal periventricular nucleus (29); subcommissural organ (8); nucleus of the medial longitudinal fasciculus synencephalon (24)
Aspect: zebrafish anatomy

Genes expressed here (2):
- oprd1b (opioid receptor, delta 1b): (Adult, RNA in situ) PMID:17170080
- oprk1 (opioid receptor, kappa 1): (Adult, RNA in situ) PMID:16842913

Further genes annotated to more specific terms (70):
chl1a, mbpa, septin3, grm8a, maoa, ucn1, tanc2a, pax6a, nos1, pcdh19, zbtb18, mt2, rbfox1, cadm3, htr1aa, septin8a, slc6a4a, rpe65b, kcnk10a, htr1ab, id4, cntn2, grm8b, nes, cfap52,
chata, adipor1a, dre-mir-153a, ncam2b, cxcl12a, lrrc3b, spx, th, foxj1a, cadm2b, foxj1b, id3, dpysl5a, cadm2a, dpysl4, dacha, id2a, celsr1b, itgav, pcdh17, dpysl3, gad1b, pcp4a, atp6v0cb, sspo,
adipor2, tal1, kiss2, cnr1, mir219.1, dpysl2b, septin8b, gfap, kiss1ra, mtbl, celsr3, septin5a, ncam1a, kita, adra2a, creb1a, spon1b, septin5b, adipor1b, mir92b
